# BIOCARTA_PLCD_PATHWAY

Organism: Rattus norvegicus
Source: MSigDB C2, Enrichment Map gene sets
Note: members projected from human orthologs

Genes (5):
- Prkca (protein kinase C, alpha)
- Tgm2 (transglutaminase 2)
- Adra1b (adrenoceptor alpha 1B)
- Plcd1 (phospholipase C, delta 1)
- Prkcb (protein kinase C, beta)
